positive regulation of immunological synapse formation
Rattus norvegicus, Gene Ontology annotations

Any process that activates or increases the frequency, rate or extent of immunological synapse formation.

Identifier: GO:2000522
Synonyms: positive regulation of formation of immunological synapse
Parent terms: is a positive regulation of cellular process; is a regulation of immunological synapse formation
Regulates: positively regulates immunological synapse formation
Aspect: biological process
Evidence codes: IEA electronic annotation; ISO sequence orthology

Genes annotated directly (2):
- Ccr7 (C-C motif chemokine receptor 7): involved in, IEA; ISO
- Nedd9 (neural precursor cell expressed, developmentally down-regulated 9): involved in, ISO
